# positive regulation of endothelin production

Organism: Homo sapiens
Source: Gene Ontology annotations
Aspect: biological process
Evidence codes: IEA electronic annotation; IGI genetic interaction; ISS sequence or structural similarity

Any process that activates or increases the frequency, rate or extent of endothelin production.

Genes annotated directly (3):
- APP (amyloid beta precursor protein): involved in, IGI with UniProtKB:Q62151 PMID:12808450
- AGER (advanced glycosylation end-product specific receptor): involved in, IEA; ISS PMID:12808450
- SULF2 (sulfatase 2): involved in, IEA

Identifier: GO:1904472
Synonyms: up regulation of endothelin secretion; up-regulation of endothelin secretion; upregulation of endothelin secretion
Parent terms: is a positive regulation of cytokine production; is a regulation of endothelin production
Regulates: positively regulates endothelin production
